prostate gland smooth muscle
Mus musculus, Alliance of Genome Resources curated wild-type expression

Identifier: EMAPA:35713
Parent terms: is a smooth muscle tissue; part of prostate gland
Child terms with annotated genes: smooth muscle of anterior prostate (3); smooth muscle of dorsal prostate (3); smooth muscle of lateral prostate (1); smooth muscle of ventral prostate (4)
Aspect: anatomical structure

Genes expressed here (9):
- Myh11 (myosin, heavy polypeptide 11, smooth muscle): (TS28, immunohistochemistry) PMID:21624358
- Acta2 (actin alpha 2, smooth muscle, aorta): (TS28, immunohistochemistry) PMID:21624358
- Grm7 (glutamate receptor, metabotropic 7): (TS28, knock-in reporter)
- Axl (AXL receptor tyrosine kinase): (TS28, knock-in reporter)
- Efemp2 (epidermal growth factor-containing fibulin-like extracellular matrix protein 2): (TS28, knock-in reporter)
- Ppard (peroxisome proliferator activator receptor delta): (TS28, knock-in reporter)
- Grik5 (glutamate receptor, ionotropic, kainate 5 (gamma 2)): (TS28, knock-in reporter)
- Gabbr1 (gamma-aminobutyric acid type B receptor subunit 1): (TS28, knock-in reporter)
- Casp12 (caspase 12): (TS28, knock-in reporter)

Further genes annotated to more specific terms (3):
- Notch1 (notch 1)
- Wnt5a (WNT family member 5A)
- Axin2 (axin 2)
